Disease: keratoconjunctivitis sicca
Species: Xenopus tropicalis
Database: Alliance of Genome Resources disease annotations
Description: Drying and inflammation of the conjunctiva as a result of insufficient lacrimal secretion. When found in association with XEROSTOMIA and polyarthritis, it is called SJOGREN'S SYNDROME.
Identifier: DOID:12895
Synonyms: KCS
Parent terms: is a dry eye syndrome; is a keratoconjunctivitis
Evidence codes: IEA electronic annotation

Associated genes (4):
- il6 (interleukin 6): marker via orthology, IEA based on IL6 (Hsa)
- tnf (tumor necrosis factor): marker via orthology, IEA based on TNF (Hsa)
- ccr2 (chemokine (C-C motif) receptor 2): marker via orthology, IEA based on CCR5 (Hsa)
- maml1 (mastermind like transcriptional coactivator 1): implicated via orthology, IEA based on MAML1 (Hsa)
